Organism: Homo sapiens
Source: Harmonizome dataset GO Biological Process Annotations 2025
Set type: biological process
Association: gene-biological process associations from curated gene annotations
Measurement: association by literature curation

Genes (16):
- ERN2 (endoplasmic reticulum to nucleus signaling 2)
- DEDD2 (death effector domain containing 2)
- DIS3 (DIS3 exosome endoribonuclease and 3'-5' exoribonuclease)
- EXOSC6 (exosome component 6)
- XRN1 (5'-3' exoribonuclease 1)
- EXOSC8 (exosome component 8)
- DIS3L (DIS3 like exosome 3'-5' exoribonuclease)
- EXOSC4 (exosome component 4)
- TRIR (telomerase RNA component interacting RNase)
- SLFN12 (schlafen family member 12)
- SLFN14 (schlafen family member 14)
- EXOSC5 (exosome component 5)
- PELO (pelota mRNA surveillance and ribosome rescue factor)
- SLFN13 (schlafen family member 13)
- EXOSC7 (exosome component 7)
- EXOSC9 (exosome component 9)

Gene list: rRNA catabolic process
The chemical reactions and pathways resulting in the breakdown of rRNA, ribosomal RNA, a structural constituent of ribosomes. (Gene Ontology, GO_0016075)
Link: http://amigo.geneontology.org/amigo/term/GO:0016075
